Organism: Mus musculus
Source: miEAA, miRPathDB WikiPathways mature

microRNAs (6):
mmu-miR-1897-3p mmu-miR-465b-3p mmu-miR-465a-3p mmu-miR-465c-3p mmu-miR-701-5p mmu-miR-191-5p

microRNA set: Odorant GPCRs
